# ACADVL

Organism: Homo sapiens
Source: miEAA, miRTarBase mature

microRNAs (4):
- hsa-miR-1-3p
- hsa-miR-124-3p
- hsa-miR-31-3p
- hsa-miR-615-3p
